Organism: Mus musculus
Source: Gene Ontology annotations
Aspect: biological process
Evidence codes: IBA biological aspect of ancestor; IGI genetic interaction; IMP mutant phenotype; ISO sequence orthology

Genes annotated directly (5):
- Gata3 (GATA binding protein 3): involved in, IBA
- Cacna1c (calcium channel, voltage-dependent, L type, alpha 1C subunit): involved in, ISO
- Bcl2 (B cell leukemia/lymphoma 2): acts upstream of or within, IMP PMID:7812968; IMP PMID:8372353
- Ro60 (Ro60, Y RNA binding protein): acts upstream of or within, IMP PMID:12788971
- Smad3 (SMAD family member 3): acts upstream of or within, IGI with Smad2 PMID:15183723

Further genes annotated to more specific terms (198):
Abl1 Acod1 Ada Adam17 Adar Adrm1 Ahr Aicda Aire Apc Artn Asxl1 Atm Bap1 Barx1 Batf Bcl11b Bcl2l11 Bcl3 Blvrb Braf C3ar1 Cacnb4 Carmil2 Ccl21a
Ccnb2 Ccr4 Ccr6 Ccr7 Cd248 Cd2ap Cd40lg Cdh17 Cdkn2b Cdr2 Cfc1 Cited2 Coa5 Crkl Ctc1 Ctnnb1 Ctnnbl1 Cxcl13 Cxcr5 Cyren Dcaf1 Dclre1c Dicer1 Epb42 Ephb3
Ercc1 Exo1 Exosc3 Exosc6 Ezh2 Fadd Fancb Fas Fgf10 Fgf3 Flt3 Flvcr1 Foxe1 Foxi3 Foxj1 Foxl1 Foxn1 Foxp1 Foxp3 Hand2 Havcr2 Hes1 Hmces Hmgb1 Hoxa3
Hoxb4 Hspd1 Icos Icosl Id2 Ighd Ikzf1 Il15 Il7r Jak3 Jarid2 Kmt2a Lef1 Lig4 Lipa Lmo4 Lrp5 Lrrc17 Lta Ltb Ltbr Lyn Mad1l1 Mad2l2 Mafb
Map2k1 Map2k2 Mapk1 Mapk3 Mcm3ap Mims2 Mir188 Mlh1 Msh2 Msh3 Msh6 Myb Nbn Ncaph Nfatc3 Nfkb1 Nfkb2 Nfkbiz Nhej1 Nkx2-3 Nkx2-5 Nkx3-2 Nuggc Onecut1 Pax1
Pbx1 Pcid2 Pcyt1a Pdpn Pitx2 Pkn1 Pms2 Polb Polm Polq Ppp2r3c Prdm16 Prdx2 Prkdc Psen1 Psen2 Ptprc Raf1 Rag1 Rag2 Rbm15 Rc3h1 Rc3h2 Rcbtb2 Ret
Rev1 Ripk3 Rnf168 Rnf8 Rorc Samd9l Samhd1 Sanbr Sbds Sco1 Shh Shld1 Shld2 Shld3 Six1 Six4 Slc40a1 Slc46a2 Smc2 Smc4 Spns2 Srf Stat5a Stat5b Swap70
Tbx1 Tcf21 Tcf3 Tcf7 Tet2 Tgfb1 Tgfbr1 Tlx1 Tnfaip3 Tnfrsf11a Tnfsf11 Tox Traf3ip2 Trp53 Tyr Ung Xkr8 Xrcc4 Xrcc6 Yy1 Zbtb1 Zbtb46 Zmpste24

GO term: immune system development
The process whose specific outcome is the progression of an organismal system whose objective is to provide calibrated responses by an organism to a potential internal or invasive threat, over time, from its formation to the mature structure. A system is a regularly interacting or interdependent group of organs or tissues that work together to carry out a given biological process.
Identifier: GO:0002520
Parent terms: is a immune system process; is a system development; is a animal gross anatomical part developmental process
Child terms with annotated genes: somatic diversification of immune receptors (60); tolerance induction (16); hematopoietic or lymphoid organ development (134)
